hydrolase activity, acting on carbon-nitrogen (but not peptide) bonds, in linear amidines
Candida albicans SC5314, Gene Ontology annotations

Catalysis of the hydrolysis of any non-peptide carbon-nitrogen bond in a linear amidine, a compound of the form R-C(=NH)-NH2.

Identifier: GO:0016813
Parent terms: is a hydrolase activity, acting on carbon-nitrogen (but not peptide) bonds
Child terms with annotated genes: allantoicase activity (1); arginase activity (1); agmatinase activity (2); allantoate deiminase activity (1); guanidinobutyrase activity (1)
Aspect: molecular function
Evidence codes: IEA electronic annotation

Genes annotated directly (1):
- CAALFM_C209810CA (uncharacterized protein): enables, IEA

Further genes annotated to more specific terms (4):
CAR1, CAALFM_C200630CA, GBU1, AGT1
